Gene list: neuroectoderm
Species: Danio rerio
Database: FishEnrichr library Phenotype GeneRIF Predicted zscore
Set type: genes predicted for the term from their co-expression with genes already linked to it

Genes (126):
- actl6a (actin like 6A)
- acvr1l (activin A receptor, type 1 like)
- akap12b (A-kinase anchoring protein 12b)
- alcamb (activated leukocyte cell adhesion molecule b)
- apela (apelin receptor early endogenous ligand)
- asb11 (ankyrin repeat and SOCS box containing 11)
- aurka (aurora kinase A)
- bmp2b (bone morphogenetic protein 2b)
- bmp7a (bone morphogenetic protein 7a)
- bms1 (BMS1 ribosome biogenesis factor)
- brd2a (bromodomain containing 2a)
- cart4 (cocaine- and amphetamine-regulated transcript 4)
- ccnd1 (cyclin D1)
- cdc25b (cell division cycle 25B)
- cdc6 (cell division cycle 6 homolog (S. cerevisiae))
- cdt1 (chromatin licensing and DNA replication factor 1)
- cdx4 (caudal type homeobox 4)
- cfdp1 (chromatin remodeling protein CFDP1)
- chd7 (chromodomain helicase DNA binding protein 7)
- cnot8 (CCR4-NOT transcription complex, subunit 8)
- ctcf (CCCTC-binding factor (zinc finger protein))
- ctnna1 (catenin alpha 1)
- ctnnb2 (catenin, beta 2)
- cxcr4a (C-X-C motif chemokine receptor 4a)
- cyp26a1 (cytochrome P450 family 26 subfamily A member 1)
- ddx27 (DEAD-box helicase 27)
- ddx39ab (DExD-box helicase 39Ab)
- ddx46 (DEAD-box helicase 46)
- desi2 (desumoylating isopeptidase 2)
- dhx16 (DEAH-box helicase 16)
- dkc1 (dyskerin pseudouridine synthase 1)
- dtl (denticleless E3 ubiquitin protein ligase adapter)
- dvl2 (dishevelled segment polarity protein 2)
- efnb2b (ephrin B2b)
- elavl1a (ELAV like RNA binding protein 1a)
- elovl7b (ELOVL fatty acid elongase 7b)
- esco2 (establishment of sister chromatid cohesion N-acetyltransferase 2)
- etv4 (ETS variant transcription factor 4)
- etv5b (ETS variant transcription factor 5b)
- eve1 (even-skipped-like1)
- ezh2 (enhancer of zeste 2 polycomb repressive complex 2 subunit)
- fbl (fibrillarin rRNA 2'-O-methyltransferase)
- fgf3 (fibroblast growth factor 3)
- fgf8a (fibroblast growth factor 8a)
- foxa3 (forkhead box A3)
- foxd3 (forkhead box D3)
- foxi1 (forkhead box i1)
- fzd7b (frizzled class receptor 7b)
- gar1 (GAR1 ribonucleoprotein)
- gbx1 (gastrulation brain homeobox 1)
- gdf3 (growth differentiation factor 3)
- grhl3 (grainyhead like transcription factor 3)
- gsc (goosecoid)
- gspt1l (G1 to S phase transition 1, like)
- has2 (hyaluronan synthase 2)
- hcfc1a (host cell factor C1a)
- hdac1 (histone deacetylase 1)
- her1 (hairy-related 1)
- her5 (hairy-related 5)
- her7 (hairy and enhancer of split related-7)
- hes3 (hes family bHLH transcription factor 3)
- hes6 (hes family bHLH transcription factor 6)
- hspb1 (heat shock protein family B (small) member 1)
- id1 (inhibitor of DNA binding 1, HLH protein)
- irx7 (iroquois homeobox 7)
- lft1 (lefty1)
- lft2 (lefty2)
- mapk14a (mitogen-activated protein kinase 14a)
- med24 (mediator complex subunit 24)
- med27 (mediator complex subunit 27)
- metap2b (methionyl aminopeptidase 2b)
- mtrex (Mtr4 exosome RNA helicase)
- mych (myelocytomatosis oncogene homolog)
- nanog (nanog homeobox)
- ncapd2 (non-SMC condensin I complex, subunit D2)
- ncaph (non-SMC condensin I complex, subunit H)
- nipblb (NIPBL cohesin loading factor b)
- nog1 (noggin 1)
- noto (notochord homeobox)
- nucleolin (nucleolin multifunctional protein)
- otx2a (orthodenticle homeobox 2a)
- pak4 (p21 protein (Cdc42/Rac)-activated kinase 4)
- pnn (pinin, desmosome associated protein)
- pnrc2 (proline-rich nuclear receptor coactivator 2)
- pou5f3 (POU domain, class 5, transcription factor 3)
- prim1 (DNA primase subunit 1)
- pwp2h (PWP2 small subunit processome component)
- rac1a (Rac family small GTPase 1a)
- racgap1 (Rac GTPase activating protein 1)
- rad21a (RAD21 cohesin complex component a)
- rarab (retinoic acid receptor, alpha b)
- rbmx (RNA binding motif protein X-linked)
- ror2 (receptor tyrosine kinase-like orphan receptor 2)
- rrm2 (ribonucleotide reductase M2 polypeptide)
- ruvbl2 (RuvB-like AAA ATPase 2)
- ryk (receptor like tyrosine kinase)
- sae1 (SUMO1 activating enzyme subunit 1)
- sall4 (spalt-like transcription factor 4)
- sfrp1a (secreted frizzled-related protein 1a)
- slc43a1a (solute carrier family 43 member 1a)
- smad5 (SMAD family member 5)
- smarca4a (SWI/SNF related BAF chromatin remodeling complex subunit ATPase 4a)
- smarcc1a (SWI/SNF related BAF chromatin remodeling complex subunit C1a)
- smo (smoothened, frizzled class receptor)
- snai1a (snail family zinc finger 1a)
- snu13b (SNU13 homolog, small nuclear ribonucleoprotein b (U4/U6.U5))
- snw1 (SNW domain containing 1)
- sox11b (SRY-box transcription factor 11b)
- sox3 (SRY-box transcription factor 3)
- sox32 (SRY-box transcription factor 32)
- sp1 (sp1 transcription factor)
- ssrp1a (structure specific recognition protein 1a)
- stm (starmaker)
- tbx16 (T-box transcription factor 16)
- tbxta (T-box transcription factor Ta)
- tdgf1 (teratocarcinoma-derived growth factor 1)
- tnpo2a (transportin 2a)
- tp53 (tumor protein p53)
- ttk (ttk protein kinase)
- uhrf1 (ubiquitin-like with PHD and ring finger domains 1)
- vangl2 (VANGL planar cell polarity protein 2)
- vgll4l (vestigial like 4 like)
- vox (ventral homeobox)
- vrtn (vertebrae development associated)
- wnt11 (wingless-type MMTV integration site family, member 11)
- wnt8a (wingless-type MMTV integration site family, member 8a)
